Organism: Homo sapiens
Source: Harmonizome dataset HMDB Metabolites of Enzymes
Set type: metabolite
Association: protein-metabolite associations by manual literature curation
Measurement: association by literature curation

Genes (34):
APOA1, APOA4, APOA5, APOB, APOC3, APOE, CD36, CEL, CES1, CETP, CPT1A, CPT1B, CPT2, DGAT1, DGAT2, LIPA, LIPC, LIPE, LIPF, LIPG, LPL, MGLL, MOGAT1, MOGAT2, MOGAT3,
MTTP, P4HB, PLB1, PNLIP, PNLIPRP1, PNLIPRP2, PNPLA3, PNPLA4, SLC27A1

Gene set: TG(20:3(5Z,8Z,11Z)/22:2(13Z,16Z)/20:2n6)
Link: http://www.hmdb.ca/metabolites/HMDB51234
